microRNA set: NONHSAG032165
Species: Homo sapiens
Database: miEAA, NPInter mature

microRNAs (7):
hsa-miR-495-3p hsa-miR-5688 hsa-miR-16-1-3p hsa-miR-211-3p hsa-miR-15b-5p hsa-miR-186-3p hsa-miR-494-3p
